Organism: Homo sapiens
Source: miEAA, NPInter mature

microRNAs (13):
hsa-miR-129-5p, hsa-miR-19b-1-5p, hsa-miR-193b-3p, hsa-miR-323a-3p, hsa-miR-9-5p, hsa-miR-204-3p, hsa-miR-202-3p, hsa-miR-223-3p, hsa-miR-211-3p, hsa-miR-493-5p, hsa-miR-338-3p, hsa-miR-382-5p, hsa-miR-328-3p

microRNA set: RN7SL425P
